GO term: PCNA complex
Species: Saccharomyces cerevisiae S288C
Database: Gene Ontology annotations
Description: A protein complex composed of three identical PCNA monomers, each comprising two similar domains, which are joined in a head-to-tail arrangement to form a homotrimer. Forms a ring-like structure in solution, with a central hole sufficiently large to accommodate the double helix of DNA. Originally characterized as a DNA sliding clamp for replicative DNA polymerases and as an essential component of the replisome, and has also been shown to be involved in other processes including Okazaki fragment processing, DNA repair, translesion DNA synthesis, DNA methylation, chromatin remodeling and cell cycle regulation.
Identifier: GO:0043626
Synonyms: PCNA homotrimer; proliferating cell nuclear antigen complex
Parent terms: is a DNA polymerase processivity factor complex; is a nuclear protein-containing complex
Aspect: cellular component
Evidence codes: IBA biological aspect of ancestor; IEA electronic annotation; IPI physical interaction

Genes annotated directly (1):
- POL30 (proliferating cell nuclear antigen): part of, IPI PMID:8001157; IPI with POL30 PMID:8001157; IBA; IEA
